# regulation of fungal-type cell wall organization

Organism: Saccharomyces cerevisiae S288C
Source: Gene Ontology annotations
Aspect: biological process
Evidence codes: IBA biological aspect of ancestor; IEA electronic annotation; IGI genetic interaction; IMP mutant phenotype

Any process that modulates the rate, frequency or extent of the formation, arrangement of constituent parts, or disassembly of the fungal-type cell wall.

Genes annotated directly (21):
- SAC7 (GTPase-activating protein SAC7): involved in, IGI with MSG5 PMID:10625705; IMP PMID:10625705; IGI with MID2 PMID:12949174; IGI with ZEO1 PMID:12949174; 1 more
- CBK1 (serine/threonine protein kinase CBK1): involved in, IGI with SSD1 PMID:19962308
- PKC1 (protein kinase C): involved in, IMP PMID:7874200; IEA
- YPK1 (serine/threonine protein kinase YPK1): involved in, IGI with PKC1, YPK2 PMID:12221112; IGI with BCK1, YPK2 PMID:12221112; IGI with YPK2 PMID:12221112; IMP PMID:12221112
- SNG1 (Sng1p): involved in, IMP PMID:27033517
- MKK1 (mitogen-activated protein kinase kinase MKK1): involved in, IGI with PKC1 PMID:8386320; IGI with SLT2 PMID:8386320; IGI with BCK1 PMID:8386320; IGI with MKK2 PMID:8386320; 2 more
- SSD1 (mRNA-binding translational repressor SSD1): involved in, IGI with CBK1 PMID:19962308
- SLT2 (mitogen-activated serine/threonine-protein kinase SLT2): involved in, IGI with BCK1 PMID:8386319; IMP PMID:8386319
- RHO1 (Rho family GTPase RHO1): involved in, IMP PMID:8621575
- MSG5 (tyrosine/serine/threonine protein phosphatase MSG5): involved in, IMP PMID:14703512
- YPK2 (putative protein kinase YPK2): involved in, IGI with PKC1, YPK1 PMID:12221112; IGI with YPK1 PMID:12221112; IGI with YPK1, BCK1 PMID:12221112; IEA
- AZF1 (Azf1p): involved in, IMP PMID:16467472
- ROM2 (Rho family guanine nucleotide exchange factor ROM2): involved in, IGI with BIG1 PMID:9545237; IGI with TOR2 PMID:9545237; IGI with ROT1 PMID:9545237
- LRG1 (GTPase-activating protein LRG1): involved in, IGI with GSC2 PMID:11447600; IGI with FKS1 PMID:11447600; IGI with RHO1 PMID:11447600; IGI with SAC7 PMID:11713681; 3 more
- NCE102 (Nce102p): involved in, IMP PMID:27033517
- MKK2 (putative mitogen-activated protein kinase kinase MKK2): involved in, IGI with PKC1 PMID:8386320; IGI with SLT2 PMID:8386320; IGI with MKK2 PMID:8386320; IBA; 1 more
- BAG7 (GTPase-activating protein BAG7): involved in, IBA
- RNT1 (ribonuclease III): involved in, IGI with HSL1 PMID:22576366; IGI with BCK1 PMID:22576366; IGI with HOG1 PMID:22576366; IMP PMID:22576366
- SIT4 (type 2A-related serine/threonine-protein phosphatase SIT4): involved in, IMP PMID:12080055
- STT4 (1-phosphatidylinositol 4-kinase STT4): involved in, IMP PMID:10930462
- BCK1 (mitogen-activated protein kinase kinase kinase BCK1): involved in, IGI with PKC1 PMID:1729597; IMP PMID:1729597

Identifier: GO:0060237
Synonyms: regulation of fungal-type cell wall organisation
Parent terms: is a regulation of cellular component organization; is a regulation of cell wall organization or biogenesis
Regulates: regulates fungal-type cell wall organization
